Disease: short stature, facial dysmorphism, and skeletal anomalies with or without cardiac anomalies 1
Species: Homo sapiens
Database: Rat Genome Database disease ontology annotations
Description: A syndrome characterized by distinctive facial features including midface retrusion, short upturned nose, long philtrum, high-arched or cleft palate, and variable degrees of micrognathia and dental crowding with keletal anomalies including patterning defects of the axial skeleton, characterized by 11 pairs of ribs and brachydactyly of the fifth ray that has material basis in heterozygous mutation in the BMP2 gene on chromosome 20p12.
Identifier: DOID:0060989
Synonyms: SSFSC1
Parent terms: is a autosomal dominant disease; is a Short Stature, Facial Dysmorphism, and Skeletal Anomalies with or without Cardiac Anomalies
Evidence codes: IAGP association of genotype and phenotype

Genes annotated directly (1):
- BMP2 (bone morphogenetic protein 2): IAGP from ClinVar; IAGP from OMIM; IAGP from ClinVar PMID:21671386; 1 more
